Organism: Homo sapiens
Source: Gene Ontology annotations
Aspect: cellular component
Evidence codes: IBA biological aspect of ancestor; IDA direct assay; IEA electronic annotation; ISS sequence or structural similarity; NAS non-traceable author statement

Genes annotated directly (33):
- ABCC9 (ATP binding cassette subfamily C member 9): is active in, IEA
- AHNAK (AHNAK nucleoprotein): located in, NAS (part of skeletal muscle tissue) PMID:17185750; IDA (part of skeletal muscle tissue) PMID:22057634
- AHNAK2 (AHNAK nucleoprotein 2): located in, NAS (part of skeletal muscle tissue) PMID:17185750
- ALOX12 (arachidonate 12-lipoxygenase, 12S type): is active in, IBA | located in, IDA PMID:15107407
- ANK2 (ankyrin 2): located in, ISS (part of cell of skeletal muscle)
- ANK3 (ankyrin 3): located in, IDA PMID:21223964; IEA
- AQP1 (aquaporin 1 (Colton blood group)): located in, IDA PMID:17409744
- AQP4 (aquaporin 4): located in, IDA PMID:29055082; IEA
- ATP1A1 (ATPase Na+/K+ transporting subunit alpha 1): is active in, IBA | located in, ISS (part of heart); IEA
- ATP1B1 (ATPase Na+/K+ transporting subunit beta 1): located in, ISS (part of heart); IEA
- CAV3 (caveolin 3): is active in, IBA | located in, IDA PMID:12847114; IDA PMID:17060380; IEA
- CCDC78 (coiled-coil domain containing 78): located in, IDA PMID:22818856; IEA
- CIB1 (calcium and integrin binding 1): is active in, IBA | located in, IDA PMID:20639889; IEA
- DES (desmin): is active in, IBA | located in, IDA PMID:25394388; IEA
- DMD (dystrophin): is active in, IBA | located in, IDA (part of regular atrial cardiac myocyte) PMID:27225184; IDA PMID:7545544; IEA
- DTNBP1 (dystrobrevin binding protein 1): located in, ISS
- DYSF (dysferlin): located in, IDA (part of skeletal muscle tissue) PMID:17185750; IEA
- FLNC (filamin C): located in, IDA PMID:21223964; IEA
- FXYD1 (FXYD domain containing ion transport regulator 1): located in, ISS; ISS (part of heart); IEA
- ITGB1 (integrin subunit beta 1): located in, IDA PMID:9415431; IEA
- NOS1 (nitric oxide synthase 1): located in, IDA (part of regular atrial cardiac myocyte) PMID:27225184; IDA PMID:7545544; IEA
- NOS1AP (nitric oxide synthase 1 adaptor protein): located in, ISS (part of regular ventricular cardiac myocyte) PMID:18337493
- PDE9A (phosphodiesterase 9A): located in, IDA PMID:25799991; IEA
- PGM5 (phosphoglucomutase 5): is active in, IBA | located in, IDA PMID:10867799; IEA
- PLEC (plectin): is active in, IBA; IEA | located in, IDA PMID:21109228; IEA
- POPDC1 (popeye domain cAMP effector 1): is active in, IBA | located in, IDA PMID:26642364; IEA
- POPDC2 (popeye domain cAMP effector 2): is active in, IBA | located in, IDA PMID:26642364; IDA PMID:40409267; IEA
- SCN5A (sodium voltage-gated channel alpha subunit 5): located in, IDA PMID:17060380
- SLC2A1 (solute carrier family 2 member 1): located in, ISS (part of hypothalamus; part of vasculature of brain; part of endothelial blood brain barrier; part of brain microvascular endothelial cell); IEA
- SLC2A4 (solute carrier family 2 member 4): located in, ISS (part of hypothalamus; part of vasculature of brain; part of endothelial blood brain barrier; part of brain microvascular endothelial cell); IEA
- SLC8A1 (solute carrier family 8 member A1): located in, ISS; ISS (part of regular ventricular cardiac myocyte)
- SLC8A3 (solute carrier family 8 member A3): is active in, IBA | located in, ISS; IEA
- TRIM72 (tripartite motif containing 72): is active in, IBA | located in, ISS; IEA

Genes annotated directly: is active in, IBA | located in, IEA (11):
DAG1, OBSCN, RYR2, SGCB, SGCD, SGCG, SGCZ, SNTA1, SSPN, SYNC, SYNM

Genes annotated directly: located in, IEA (55):
CASQ1, CORO1C, SGCE, CLCN1, KRT8, BSG, SLC38A2, CIB2, STAC2, CACNB1, PPP3R1, PSEN1, NCSTN, KCNB1, FGF6, CAMK2D, CACNB2, FGF13, FLOT1, RTN2, SLC9A1, UTRN, COL6A2, GHRHR, DLG1,
SNTB1, COL6A1, MYOT, PPP3CA, ATP2B4, KCNJ8, KCNK2, SLC27A6, SLC8B1, ANXA1, BGN, STAC3, CAVIN4, SLMAP, FKRP, SGCA, LAMP1, VCAM1, OPRK1, LAMA2, STAC, ANK1, SNTG2, ATP1A2, ANXA2,
ABCC8, CACNA1C, KRT19, CDH2, KCND3

Genes annotated directly: is active in, IBA (8):
ANXA5, ANXA8, ANXA8L1, CAV1, CAV2, POPDC3, RYR1, RYR3

Genes annotated directly: located in, ISS; IEA (5):
CACNG1, MLIP, SLC2A5, SMPD4, VCL

Further genes annotated to more specific terms (28):
BIN1 KCNJ3 SCN2B SLC30A1 SRI SCN1B CACNA2D1 CACNG8 REM1 CACNA1S CACNG6 KCNJ2 CACNB3 CAPN3 STBD1 PPP3CB CACNB4 CACNA2D2 CACNA2D4 RDX AKAP6 KCNJ12 CACNA2D3 CACNG4 KCNJ11
SCN1A CACNG7 CACNA1D

GO term: sarcolemma
The outer membrane of a muscle cell, consisting of the plasma membrane, a covering basement membrane (about 100 nm thick and sometimes common to more than one fiber), and the associated loose network of collagen fibers.
Identifier: GO:0042383
Parent terms: is a plasma membrane
Child terms with annotated genes: T-tubule (56)
